resistance to chemicals: decreased (selenomethionine)
Saccharomyces cerevisiae S288C, Saccharomyces Genome Database phenotype annotations

Parent terms: is a resistance to chemicals: decreased

Genes whose perturbation gives this phenotype (14):
- ASF1 (nucleosome assembly factor ASF1): null, classical genetics PMID:18496816
- BMH1 (14-3-3 family protein BMH1): null, classical genetics PMID:18496816
- CHK1 (serine/threonine protein kinase CHK1): null, classical genetics PMID:18496816
- CSM3 (Csm3p): null, classical genetics PMID:18496816
- GRX3 (monothiol glutaredoxin GRX3): null, classical genetics PMID:18496816
- GRX5 (monothiol glutaredoxin GRX5): null, classical genetics PMID:18496816
- RAD5 (DNA helicase RAD5): null, classical genetics PMID:18496816
- RAD52 (recombinase RAD52): null, classical genetics PMID:18496816
- RAD6 (E2 ubiquitin-conjugating protein RAD6): null, classical genetics PMID:18496816
- SOD1 (superoxide dismutase SOD1): null, classical genetics PMID:18496816
- SWI6 (transcriptional regulator SWI6): null, classical genetics PMID:18496816
- TSA1 (thioredoxin peroxidase TSA1): null, classical genetics PMID:18496816
- UBC13 (E2 ubiquitin-conjugating protein UBC13): null, classical genetics PMID:18496816
- ZWF1 (glucose-6-phosphate dehydrogenase): null, classical genetics PMID:18496816
